CATARACT, COPPOCK-LIKE
Homo sapiens, DisGeNET, all sources

UMLS: C1852438
Class: Disease or Syndrome

Score 0.3 or more (9):
- CRYGC (crystallin gamma C)
- CRYBB2 (crystallin beta B2)
- CRYGD (crystallin gamma D)
- VIM (vimentin)
- GJA3 (gap junction protein alpha 3)
- GJA8 (gap junction protein alpha 8)
- CRYBB1 (crystallin beta B1)
- MAF (MAF bZIP transcription factor)
- BFSP2 (beaded filament structural protein 2)

Score below 0.1, mostly text-mined (11):
CAV1, GPT, IL2RA, IL2RG, ISG20, PIK3CA, PIK3CB, PIK3CD, PIK3CG, SCT, SLC17A5
